Compound: ALOE-EMODIN
Species: Homo sapiens
Database: DGIdb

Targets (4):
- EGFR (epidermal growth factor receptor): DTC
- EPHX2 (epoxide hydrolase 2): DTC
- ESR1 (estrogen receptor 1): DTC
- NFE2L2 (NFE2 like bZIP transcription factor 2): DTC
